Organism: Mus musculus (genes given as human orthologs)
Source: Harmonizome dataset ENCODE Histone Modification Site Profiles
Set type: histone modification site profile
Association: gene-histone modification site profile associations by modification of histone near gene in cell line
Measurement: histone DNA-binding by ChIP-seq

Genes (8):
- OASL (2'-5'-oligoadenylate synthetase like)
- UGT1A1 (UDP glucuronosyltransferase family 1 member A1)
- LEMD2 (LEM domain nuclear envelope protein 2)
- MED27 (mediator complex subunit 27)
- KIF26A (kinesin family member 26A)
- PRAMEF12 (PRAME family member 12)
- MAML2 (mastermind like transcriptional coactivator 2)
- MROH2A (maestro heat like repeat family member 2A)

Gene list: H3K9me3_MEL cell line_mm9_1
